Organism: Xenopus tropicalis
Source: Gene Ontology annotations
Aspect: molecular function
Evidence codes: IBA biological aspect of ancestor

Genes annotated directly (1):
- LOC116406791 (biliverdin reductase B): enables, IBA

GO term: riboflavin reductase (NADPH) activity
Catalysis of the reaction: reduced riboflavin + NADP+ = riboflavin + NADPH + 2 H+.
Identifier: GO:0042602
Synonyms: NADPH-riboflavin oxidoreductase activity
Parent terms: is a riboflavin reductase [NAD(P)H] activity
